# sterol ester esterase activity

Organism: Xenopus tropicalis
Source: Gene Ontology annotations
Aspect: molecular function
Evidence codes: IBA biological aspect of ancestor; IEA electronic annotation

Catalysis of the reaction: a sterol ester + H2O = a fatty acid + a sterol + H+.

Genes annotated directly (4):
- cel (carboxyl ester lipase, gene 1): enables, IEA; IBA
- cel.2 (carboxyl ester lipase, gene 2): enables, IBA
- ldah (lipid droplet associated hydrolase): enables, IEA; IBA
- lipe (lipase, hormone-sensitive): enables, IBA

Identifier: GO:0004771
Synonyms: sterol esterase activity
Parent terms: is a lipase activity; is a carboxylic ester hydrolase activity
